Organism: Danio rerio
Source: ZFIN single-gene phenotypes, by affected structure or process
Aspect: biological process

Genes whose perturbation gives this phenotype (13):
- snw1 (SNW domain containing 1): (disrupted) cj100Tg + MO1-snw1 ZDB-PUB-110317-8
- bmpr2a (bone morphogenetic protein receptor type 2a): (disrupted) WT + MO2-bmpr2a ZDB-PUB-080226-7
- smoc2 (SPARC related modular calcium binding 2): (decreased process quality) WT + MO4-tp53 + MO5-smoc2 ZDB-PUB-140722-8
- coasy (Coenzyme A synthase): (decreased process quality) sd2Tg; y1Tg + MO1-coasy ZDB-PUB-161129-5
- nup62l (nucleoporin 62 like): (increased process quality) AB + MO2-nup62l ZDB-PUB-150122-7
- bmp6 (bone morphogenetic protein 6): (decreased process quality) bmp6<hj2/hj2> ZDB-PUB-220602-13
- pnpla6 (patatin-like phospholipase domain containing 6): (process quality) TU + MO1-pnpla6 ZDB-PUB-121004-11
- smad4a (SMAD family member 4a): (decreased magnitude) smad4a<fci101/fci101> ZDB-PUB-211106-4
- acsl4a (acyl-CoA synthetase long chain family member 4a): (disrupted) WT + MO1-acsl4a ZDB-PUB-140210-23
- bmpr1bb (bone morphogenetic protein receptor type 1Bb): (disrupted) bmpr1bb<sw40/sw40> ZDB-PUB-110727-1
- bmp2b (bone morphogenetic protein 2b): (decreased magnitude) bmp2b<tdc24/tdc24> ZDB-PUB-211106-4
- ldb2a (LIM domain binding 2a): (increased process quality) WT + MO1-ldb2a ZDB-PUB-150211-16; (increased process quality) WT + MO2-ldb2a ZDB-PUB-150211-16
- marcksb (myristoylated alanine-rich protein kinase C substrate b): (decreased occurrence) AB + MO1-marcksb ZDB-PUB-190924-12

Phenotype: BMP signaling pathway
The series of molecular signals initiated by the binding of a member of the BMP (bone morphogenetic protein) family to a receptor on the surface of a target cell, and ending with the regulation of a downstream cellular process, e.g. transcription.
Identifier: GO:0030509
Synonyms: BMP signalling pathway; bone morphogenetic protein signaling pathway; bone morphogenetic protein signalling pathway
Parent terms: is a transforming growth factor beta receptor superfamily signaling pathway; part of cellular response to BMP stimulus
